# mmu-miR-26a-5p

Organism: Mus musculus
Source: RegNetwork

Targets (835):
2510039O18Rik Abca1 Abcc4 Abhd5 Abi1 Abi2 Abl2 Abr Acad8 Acadl Acadsb Acbd5 Ace2 Acsl3 Acsl4 Actr3b Acvr1c Adam10 Adam12 Adam17 Adam19 Adam23 Adamts19 Adcy9 Adgrl1
Adm Aff2 Agps AI597468 Aicda Ak2 Akap7 Aldob Als2 Amer1 Amot Amph Ank2 Ankib1 Ankrd11 Ankrd52 Ankrd63 Ankrd68 Anks1 Anks1b Ap1s3 Apc Apcdd1 App Arb2a
Arf1 Arf6 Arfgef1 Arhgap17 Arhgap21 Arhgap26 Arhgef10 Arhgef12 Arhgef26 Arid2 Arid3a Ark2n Arl4a Arl4c Armcx2 Arpp19 Arpp21 Asgr1 Aspn Asxl1 Atad2b Atf2 Atm Atp11c Atp1a2
Atpaf1 Atxn7 AU040320 B3gnt2 B4galt1 B4galt4 Bag4 Bak1 Baz2b Bbx BC017612 BC017647 BC018507 BC021891 BC088983 Bcl2l1 Bcl7b Bcor Bfar Bhlhe22 Bhlhe40 Bicd2 Bivm Bloc1s2 Bmp2k
Bnip2 Bod1 Brap Brd7 Brk1 Brwd1 C2cd2l C2cd5 C77370 Ca12 Ca13 Cacna1c Cacnb4 Camsap2 Capn13 Capza1 Capzb Carm1 Carmil1 Castor2 Cblb Ccdc28a Ccdc6 Ccdc60 Ccn2
Ccnd2 Ccne1 Ccne2 Ccnj Ccnjl Ccser2 Cd200 Cd226 Cd2ap Cdh11 Cdh2 Cdh20 Cdh4 Cdk13 Cdk14 Cdk2ap1 Cdk8 Cdr2l Cdv3 Cdx4 Cebpe Cebpg Cebpz Celf1 Celf2
Celsr1 Cemip2 Cep152 Cep350 Cep68 Cfap58 Chac1 Chek1 Chfr Chm Chsy1 Ciapin1 Cks2 Clasp2 Cldn25 Clic5 Cnot12 Col10a1 Col11a1 Col19a1 Col1a2 Col5a1 Cops2 Cops7b Cox5a
Cpa6 Cpeb2 Cpeb3 Cpox Cpsf2 Cradd Creb1 Crebrf Crebzf Cryzl1 Csnk1g1 Ctdsp2 Ctnnbip1 Ctnnd2 Ctsl Cttnbp2nl Cyrib D030056L22Rik D730002M21Rik Dab1 Dab2 Dapk1 Dcaf7 Dcbld2 Dcdc2a
Dclk1 Ddr2 Ddx17 Ddx3x Ddx4 Def6 Dennd10 Dennd1b Dennd4a Depdc1b Deptor Dexi Diaph3 Dlg4 Dlg5 Dmd Dmxl1 Dnaja2 Dnmt3a Dock4 Dram1 Dst Dusp14 Dyrk1a E2f7
Eaf1 Edem3 Edrf1 Ehbp1 Eif2s1 Eif3a Eif4g2 Eif5 Eif5a Eif5a2 Elavl2 Enc1 Entpd7 Ep300 Ep400 Epb41l3 Epc1 Epc2 Epha2 Epha7 Erc2 Erlin1 Ero1b Esco1 Esrp1
Esrrg Etf1 Etnk1 Etv3 Exd2 Eya3 Ezh2 Fa2h Faim Fam124b Fam171b Fam3d Fam98a Fam98b Fbxl19 Fbxo11 Fbxo28 Fbxo42 Fbxo9 Fchsd2 Fgd1 Fhip1a Fkbp3 Fmn2 Fnip1
Fosl2 Foxp2 Frat2 Frmd3 Frmd4b Furin Fut9 G3bp1 G3bp2 Gabrb3 Gabrq Gad2 Galnt10 Galnt7 Gata4 Ghsr Gipc2 Gm527 Gmds Gmfb Gna13 Gnao1 Gnpnat1 Gpsm1 Grb10
Greb1l Grhl3 Gria4 Grik1 Grk2 Gsk3b Gtf2a2 Gtf3c2 Hacd1 Hao1 Hapln1 Has2 Has3 Hcn1 Hectd2 Hectd3 Hectd4 Hells Hgf Hipk1 Hipk2 Hmga1 Hmga1b Hmga2 Hnf1b
Hnrnpdl Hoxa5 Hoxc4 Hoxd13 Hoxd3 Hoxd8 Hpgd Hspa13 Htr1a Htr2c Huwe1 Hyal3 Igf1 Il11 Ing3 Inhbb Ints2 Ints6 Intu Ipmk Ippk Irf4 Itfg1 Itga5 Itgb1
Itpr1 Itprid2 Itsn1 Jag1 Jakmip2 Jarid2 Kalrn Kbtbd8 Kcne4 Kcnj11 Kcnj2 Kcnk1 Kcnq4 Kdm6a Kif16b Kif18a Kif21b Klf10 Klf4 Klhl42 Klrd1 Kmt2c Kmt5a Kmt5c Kpna2
Kpna6 Larp1 Larp4 Larp4b Lgr4 Lhfp Lhfpl1 Lhfpl4 Lhx2 Lif Lin28b Lingo1 Lman1 Lmbrd1 Lnpep Lnpk Lnx2 Lratd1 Lrch1 Lrif1 Lrp11 Lrrc20 Lrrn3 Lrrtm4 Lsm11
Lsm12 Ltbp1 Lyg1 Lyzl1 Mab21l1 Magea13 Man2a1 Map1a Map1b Map2 Map2k4 Map3k1 Map3k2 Map9 Mapk6 Mark1 Mat2a Matr3 Mb21d2 Mcc Mcl1 Mdn1 Mecp2 Med13 Med13l
Mef2c Megf11 Mex3b Mex3c Mfhas1 Mfsd6 Mgat4a Mier3 Mknk2 Mkrn3 Mlec Mllt3 Mme Mmp13 Mmp16 Mob1b Mras Msantd1 Mtdh Mtfmt Mtm1 Mtmr1 Mtpn Mtx2 Mxi1
Myb Myh10 Myo9a Naa15 Nab1 Nabp1 Nacc2 Nampt Nap1l5 Nav2 Nceh1 Ndfip2 Nek6 Neto1 Nfe2l3 Nfrkb Nfyc Nhsl1 Nid1 Nipal2 Nipal4 Nktr Nlk Nlrc4 Nlrp4b
Nol4 Nova1 Nras Nrsn1 Nsd2 Nsf Nudt10 Nudt11 Nup153 Nup50 Nus1 Nxph1 Oaf Ocln Odz2 Onecut1 Onecut2 Osbpl11 Osbpl2 Ostm1 Otud4 Pabpc1 Pak2 Palm3 Palmd
Patz1 Pawr Pbx1 Pcdh18 Pcdh9 Pcnx1 Pdcd10 Pde4b Pdgfra Pdhx Pdik1l Peli2 Pfdn4 Pfkfb3 Pgr15l Pgrmc2 Phaf1 Phf20l1 Phf21a Phf3 Phf6 Phip Phldb2 Phtf2 Pias1
Pik3c2a Pik3r3 Pim1 Pitpnc1 Pja2 Plekhh1 Plekhm3 Plod2 Plp1 Plpp6 Plxna2 Pmepa1 Pnrc1 Pof1b Pom121 Ppbp Ppig Ppp1r15b Ppp3cb Ppp3r1 Prkag2 Prkcd Prkcq Prr5l Psd3
Ptbp3 Pten Pter Ptgs2 Ptp4a1 Ptpn13 Ptprd Ptprz1 Ptx3 Purg Pwwp3b Qki Rabepk Ranbp10 Ranbp9 Rap2c Rassf3 Rb1 Rbm20 Rbm24 Rbm47 Rbpms Rbsn Rc3h2 Rcbtb1
Rcn1 Rcn2 Reep3 Reep4 Relch Rell1 Reps2 Resf1 Ret Rfx7 Rgs4 Rhoq Rhou Rimkla Rlf Rnf149 Rnf215 Rnf6 Rnmt Rp2 Rpgr Rprd2 Rprm Rps6ka2 Rps6ka6
Rragd Rspry1 Rtf1 Rtn1 Ryk Sall1 Sall3 Samd8 Sbno1 Scai Scml4 Scn9a Sec22b Sec23a Sec24a Sema6d Senp5 Septin6 Serbp1 Serp1 Sfpq Sgcb Sh3bp2 Sh3d19 Sh3kbp1
Sh3rf1 Shtn1 Sirt5 Skp2 Slc12a2 Slc16a6 Slc19a2 Slc1a1 Slc22a23 Slc25a16 Slc25a20 Slc25a25 Slc25a37 Slc2a13 Slc30a5 Slc38a2 Slc4a4 Slc4a7 Slc5a1 Slc6a6 Slc72a1 Slc7a11 Slc9a2 Slco5a1 Smad1
Smad4 Smarcd1 Snn Snrnp27 Snx25 Snx30 Socs7 Sox17 Spats2l Sphk2 Spock2 Spred2 Srgap1 Srp19 Srsf10 Ssx2ip St8sia4 Stac2 Stk32b Stk39 Stmn1 Stox2 Strada Stradb Strbp
Stxbp5 Styx Sucla2 Sulf1 Suz12 Syncrip Synpo2 Tab2 Tab3 Taf12 Taf3 Taf5 Tanc2 Taok1 Tasp1 Tbc1d23 Tbc1d30 Tbc1d4 Tceal6 Tcf7l2 Tcp11l2 Terf1 Tet2 Tet3 Tfap2a
Tfap2c Tgtp1 Thap2 Thrap3 Tigd2 Tigd4 Timcc Tiprl Tlcd4 Tlk2 Tmc7 Tmcc1 Tmed10 Tmed2 Tmem131 Tmem184b Tmem248 Tmem260 Tmem33 Tmem39a Tmem68 Tmem87b Tmod2 Tmtc3 Tnks2
Tnmd Tnrc6a Tnrc6b Tnrc6c Tob1 Top1 Tox Tram1 Trappc6b Trib2 Trim33 Trim37 Trim46 Trim62 Trmt112 Trp53inp1 Trp53inp2 Trpc3 Trps1 Tsc22d2 Tsga10 Tspan5 Tspan6 Ttc13 Ttn
Ttpal Tub Twf1 Txnl1 Ubac1 Ube2a Ube2d1 Ube2e2 Ube2g1 Ube2k Ube3a Ube4b Ubn2 Ubr3 Ubtd2 Uevld Ugt8a Ulk1 Ulk2 Usp15 Usp25 Usp3 Usp37 Usp45 Usp48
Usp9x Vamp1 Vangl2 Vbp1 Vdac1 Vldlr Vma21 Wasf1 Washc5 Wbp1 Wdr35 Wipf2 Wnk1 Wnk3 Wnt5a Xkrx Xrn2 Yes1 Yipf4 Ypel1 Ythdf3 Ywhae Zbtb10 Zbtb16 Zbtb18
Zbtb26 Zbtb7c Zc3h7b Zcchc2 Zcchc24 Zdhhc18 Zdhhc20 Zdhhc6 Zeb2 Zfc3h1 Zfhx3 Zfhx4 Zfp148 Zfp202 Zfp217 Zfp236 Zfp275 Zfp292 Zfp385b Zfp410 Zfp462 Zfp518a Zfp518b Zfp521 Zfp598
Zfp608 Zfp655 Zfp697 Zfp800 Zfx Zkscan1 Zmym2 Zmym4 Znrf3 Zswim6
